GeneRIF Biological Term Annotations
Organism: Homo sapiens
Source: Harmonizome
Statements describing functions of genes distilled from biomedical publications

KRAS, MIRLET7A1 (lcs6)
AGPS, CUL4A, GNPAT, PEX7 (rcdp)
CCR1, PLP2 (plp2a4)
CPSF4, WDR33 (cpsf30)
MAPK1, PIN1, PLAC8, PML (erk2dependent)
BAX, MAPK1, SOAT1 (apoptogenesis)
DHH, IHH, NOTCH1, SHH, WNT1 (scompartment)
DSG1, GAD1, HSPD1, NIN, PRL, SLC30A8 (autoreactivity)
COL10A1, PTGS1 (nitrogenrich)
MAPK1, PPFIBP2, RAB17 (liprinbeta2)
ANK1, NFE2 (ank1e)
CD4, FOXP3, IFNG, IL17A, IL2RA (hookworminfected)
ARPC1B, PAX3, RAD51 (cmm)
PGAM1, PKM (pepdependent)
DIO2, NR1H2, RXRA (hdio2)
BRCA1, BRCA2 (rrso)
GRN, MIR659, TARDBP (gnr)
SHH, TGIF1 (c799)
CAMP, PGC (all38)
CCND1, MTOR, TGFB1 (ca2pkcmapks)
TNFRSF10A, TNFRSF10B, TNFSF10 (mapatumumab)
BAX, DNM1L (vacaintoxicated)
ABCB1, MAPK7 (hepg2adm)
RTN3, RTN4 (asy)
PPIA, SAMHD1, TNFRSF4 (fiv)
CD79A, CD79B (anticd79b)
MRTFA, TMSB4X (gactinmrtfa)
CCR7, TLR9 (immunecell)
ABCB1, MVP (oland)
NR5A1, RAD54L2 (arip4)
